# UDP-glucuronate decarboxylase activity

Organism: Escherichia coli K-12
Source: Gene Ontology annotations
Aspect: molecular function
Evidence codes: IDA direct assay

Catalysis of the reaction: H+ + UDP-alpha-D-glucuronate = CO2 + UDP-alpha-D-xylose.

Genes annotated directly (1):
- arnA (fused UDP-4-amino-4-deoxy-L-arabinose formyltransferase/UDP-glucuronate dehydrogenase): enables, IDA PMID:23072385

Identifier: GO:0048040
Synonyms: UDP-glucuronic acid decarboxylase activity
Parent terms: is a carboxy-lyase activity
